DTL (Homo sapiens): relations recorded in MSigDB transcription factor motif sets

DTL has its expression controlled by ATF2; ATF3; CREB1; E2F1; HNF1A; JUN; KAT2B; NRF1; PAX3; PCBP1; RB1; SP1; TFDP1.